Charcot-Marie-Tooth disease type 6
Rattus norvegicus, Rat Genome Database disease ontology annotations

A Charcot-Marie-Tooth disease that is characterized by early-onset optic atrophy resulting in progressive visual loss and peripheral axonal sensorimotor neuropathy with highly variable age at onset and severity.

Identifier: DOID:0080068
Synonyms: Charcot-Marie-Tooth disease 6; CMT6; hereditary motor and sensory neuropathy type 6; hereditary motor and sensory neuropathy, type VI; hereditary motor and sensory neuropathy VI; HEREDITARY MOTOR AND SENSORY NEUROPATHY WITH OPTIC ATROPHY
Parent terms: is a Charcot-Marie-Tooth disease
Child terms with annotated genes: Charcot-Marie-Tooth Disease Type 6A (1); Charcot-Marie-Tooth Disease Type 6B (1)
Evidence codes: ISO sequence orthology; ISS sequence or structural similarity

Genes annotated directly (2):
- Mfn2 (mitofusin 2): ISO from CTD; ISO from ClinVar PMID:16043786; ISO PMID:16437557
- Slc25a46 (solute carrier family 25, member 46): ISS from MouseDO
